# Vitamin A Deficiency

Organism: Homo sapiens
Source: Rat Genome Database disease ontology annotations
Evidence codes: EXP inferred from experiment; ISO sequence orthology

A nutritional condition produced by a deficiency of VITAMIN A in the diet, characterized by NIGHT BLINDNESS and other ocular manifestations such as dryness of the conjunctiva and later of the cornea (XEROPHTHALMIA). Vitamin A deficiency is a very common problem worldwide, particularly in developing countries as a consequence of famine or shortages of vitamin A-rich foods. In the United States it is found among the urban poor, the elderly, alcoholics, and patients with malabsorption. (From Cecil Textbook of Medicine, 19th ed, p1179)

Genes annotated directly (11):
- LRAT (lecithin retinol acyltransferase): EXP from CTD PMID:16174770
- VCAM1 (vascular cell adhesion molecule 1): ISO PMID:21512820
- BMP4 (bone morphogenetic protein 4): EXP from CTD PMID:16120438
- DGAT1 (diacylglycerol O-acyltransferase 1): ISO PMID:17047345
- IREB2 (iron responsive element binding protein 2): ISO PMID:22154532
- CYP26A1 (cytochrome P450 family 26 subfamily A member 1): ISO PMID:22554462 | treatment, ISO PMID:25451926
- CYP2C18 (cytochrome P450 family 2 subfamily C member 18): treatment, ISO PMID:11724755
- RBP4 (retinol binding protein 4): EXP from CTD PMID:16157297
- PARP1 (poly(ADP-ribose) polymerase 1): EXP from CTD PMID:18676402
- HAMP (hepcidin antimicrobial peptide): ISO PMID:19217259
- TGM1 (transglutaminase 1): EXP from CTD PMID:16146918

Further genes annotated to more specific terms (1):
BCO1

Identifier: DOID:9008550
Synonyms: Vitamin A Deficiencies
Parent terms: is a Avitaminosis
Child terms with annotated genes: keratomalacia (1); Hypercarotenemia and Vitamin A Deficiency, Autosomal Dominant (1)
